Term: Rubinstein-Taybi syndrome
Species: Homo sapiens
Database: DISEASES (Jensen lab), knowledge channel; confidence from 1 to 5
Description: A syndrome characterized by short stature, moderate to sever intellectual disability, distinctive facial features and broad thumbs and first toes.
Identifier: DOID:1933
Synonyms: broad thumb-hallux syndrome; broad thumbs and great toes, characteristic facies, and impaired intellectual development; broad thumbs and great toes, characteristic facies, and mental retardation; CREBBP-RELATED CONDITION; CREBBP-RELATED DISORDER; RSTS
Parent terms: is a autosomal dominant disease; is a chromosomal deletion syndrome; is a intellectual disability; is a dysostosis; is a Multiple Abnormalities; is a Craniofacial Abnormalities

Genes annotated directly (3):
- CREBBP (CREB binding lysine acetyltransferase): confidence 5, MedlinePlus
- EP300 (EP300 lysine acetyltransferase): confidence 5, MedlinePlus
- AARS1 (alanyl-tRNA synthetase 1): confidence 5, MedlinePlus
